# Hdac1 (histone deacetylase 1)

Organism: Mus musculus
Source: RegNetwork

Targets (194):
Apex1, Arid1a, Atf3, Bhlhe40, Brms1, Cbx5, Ccnd1, Ccne1, Cebpb, Chd5, Cry1, Csnk2a1, Ctbp1, Cul3, Dact1, Dact2, Dnmt1, Dzip3, E2f1, Eed, Esrrb, Ets1, Ezh2, Fos, Fosb,
Foxp3, Gata1, Gatad2a, Gfi1b, Gon4l, Gsc, H2ab1, H2ab2, H2ab3, H2ac1, H2ac10, H2ac11, H2ac12, H2ac13, H2ac15, H2ac18, H2ac19, H2ac20, H2ac21, H2ac22, H2ac23, H2ac25, H2ac4, H2ac6, H2ac7,
H2ac8, H2afb1, H2aj, H2al1a, H2al1b, H2al1c, H2al1d, H2al1e, H2al1f, H2al1g, H2al1h, H2al1i, H2al1j, H2al1k, H2al1m, H2al1n, H2al1o, H2al2b, H2al2c, H2ax, H2az1, H2az2, H2bc1, H2bc11, H2bc12,
H2bc13, H2bc14, H2bc15, H2bc18, H2bc21, H2bc22, H2bc23, H2bc24, H2bc26, H2bc27, H2bc3, H2bc4, H2bc6, H2bc7, H2bc8, H2bc9, H2bl1, H2bw2, H3c10, H3c11, H3c7, H3c8, H3f3a, H4c16, Hdac1,
Hdac10, Hdac11, Hdac2, Hdac4, Hdac6, Hdac7, Hdac8, Hdac9, Hist1h2ap, Hr, Ifrd1, Ikzf1, Ing2, Jdp2, Kat2b, Kdm5b, Kif2a, Klf13, Klf6, L3mbtl2, Macroh2a1, Macroh2a2, Mad1l1, Mbd2, Mbd3,
Mecom, Mecp2, Mnt, Morf4l1, Msx2, Mta1, Mta2, Mta3, Mybbp1a, Myod1, Nanog, Nfkb1, Nfkb2, Nsd2, Pdx1, Phb2, Phf12, Phf21a, Pias2, Pou5f1, Pparg, Ppia, Ppp1ca, Rb1, Rbbp4,
Rbbp7, Rbl2, Rbpj, Rbpjl, Rela, Rere, Runx1, Sall1, Sall4, Sap18, Sap30, Satb2, Sin3a, Sin3b, Sirt1, Skor1, Smad4, Smarca4, Smyd1, Sox2, Sp1, Sp3, Ss18, Stat5a, Suds3,
Suv39h1, Tal1, Tbx2, Tbx3, Tcf21, Tcf7l2, Tet1, Tet2, Tfcp2l1, Tle1, Trp53, Ubtf, Xpo1, Yy1, Zbtb16, Zbtb7a, Zfp217, Zfp932, Zfpm1
